Organism: Arabidopsis thaliana
Source: Gene Ontology annotations
Aspect: biological process
Further genes annotated only to more specific terms: 617
Evidence codes: IBA biological aspect of ancestor; IDA direct assay; IMP mutant phenotype

Genes annotated directly (7):
- MAPKKK9 (mitogen-activated protein kinase kinase kinase 9): involved in, IMP PMID:23574009
- RGF6 (root meristem growth factor): acts upstream of or within, IMP PMID:22307643
- RGF9 (root meristem growth factor): acts upstream of or within, IMP PMID:22307643 | involved in, IBA
- RGF5 (root meristem growth factor): acts upstream of or within, IMP PMID:22307643
- AtHB23 (homeobox protein 23): acts upstream of or within, IDA PMID:31444832
- MEKK1 (MAPK/ERK kinase kinase 1): acts upstream of or within, IMP PMID:23574009
- OPS (LOW protein: UPF0503-like protein, putative (DUF740)): acts upstream of or within, IMP PMID:22395740

GO term: root system development
The process whose specific outcome is the progression of the root system over time, from its formation to the mature structure.
Identifier: GO:0022622
Parent terms: is a system development; is a plant gross anatomical part developmental process
Child terms with annotated genes: root development (622)
